# carbamazepine

Organism: Homo sapiens
Source: DSigDB
Evidence: text mining of abstracts

Genes named with it (40):
- ABCC2 (ATP binding cassette subfamily C member 2): PMID 23252947, 21799461, 20216337, 24342894, 23717663
- ACE (angiotensin I converting enzyme): PMID 22832858, 21902449, 21777511, 21741989, 24052056, 22107891
- ACHE (acetylcholinesterase (Yt blood group)): PMID 20362660, 20959280, 20490990, 22366755, 24028855
- AKR1B1 (aldo-keto reductase family 1 member B): PMID 21253716, 24554914, 23712814, 24819643, 24799813, 20216337
- ALB (albumin): PMID 24449266, 20579830, 23408495, 21676154, 22480477, 22286972
- BBS9 (Bardet-Biedl syndrome 9): PMID 23960774, 24327551, 25010713, 23708282, 21584437, 23436062
- BDNF-AS (BDNF antisense RNA): PMID 22414961, 23931339, 23378337, 22507762, 22507762
- CA3 (carbonic anhydrase 3): PMID 22772901, 22883408, 24605816, 24036166, 21463649, 21083847
- CD4 (CD4 molecule): PMID 22134145, 20739682, 22752475, 22421649, 20565780
- CDT1 (chromatin licensing and DNA replication factor 1): PMID 24338387, 21264098, 21264098, 22655254, 21950458, 21950458
- CYGB (cytoglobin): PMID 21241069, 24292054, 22915321, 24517576, 21575228, 21744850
- CYP2B6 (cytochrome P450 family 2 subfamily B member 6): PMID 22426401, 20074231, 24695353, 21294720, 22815312, 22815312
- CYP2C8 (cytochrome P450 family 2 subfamily C member 8): PMID 23452606, 21338443, 24612117, 24612117, 24406279, 24210059
- CYREN (cell cycle regulator of NHEJ): PMID 22924995, 24912658, 23033842, 21033099, 24161889, 21716901
- DDR2 (discoidin domain receptor tyrosine kinase 2): PMID 20583298, 20440289, 23744422, 20171714, 21777511, 22735246
- DSC2 (desmocollin 2): PMID 23727143, 19945828, 20674291, 23715951, 21056644
- EPHX1 (epoxide hydrolase 1): PMID 22188362, 24817818, 23252947, 24125961, 24861996, 20602612
- GYPE (glycophorin E (MNS blood group)): PMID 20692811, 22476391, 22476391, 22476391, 19916736, 24292186
- HLP (hyperkeratosis lenticularis perstans): PMID 21441468, 22615624, 20205992, 21190921, 22197672, 21996064
- HSPG2 (heparan sulfate proteoglycan 2): PMID 24225276, 22211830, 21071176, 24799813, 20833111, 23136927
- HTT (huntingtin): PMID 24950698, 24950698, 24050155, 20829432, 23931339
- INS (insulin): PMID 20345939, 22429379, 21802305, 22283394, 20345870, 21635710
- KCNJ11 (potassium inwardly rectifying channel subfamily J member 11): PMID 23744072, 23744072, 23744072, 24399968, 24399968, 24399968
- KCNJ3 (potassium inwardly rectifying channel subfamily J member 3): PMID 22078968, 21035257, 24980029, 20706021, 23500020, 21315426
- MPO (myeloperoxidase): PMID 21744850, 21745739, 19945218, 20972884, 24589758
- MTR (5-methyltetrahydrofolate-homocysteine methyltransferase): PMID 20852877, 21668415, 23969003, 22232353, 23539090, 24132443
- NACC1 (nucleus accumbens associated 1): PMID 21453355, 22188362, 24417206, 24921390, 21561445, 22292851
- PLXNA3 (plexin A3): PMID 21159526, 24034897, 23185120, 22503787, 23220620
- POMC (proopiomelanocortin): PMID 21947356, 20205112, 20205112, 23352589, 24502430, 20666130
- PPIG (peptidylprolyl isomerase G): PMID 22615624, 21507867, 22813711, 20205992, 20074231, 21701639
- PRRT2 (proline rich transmembrane protein 2): PMID 24661410, 22902423, 22845787, 24886244, 23768507, 21463649
- REXO1L1P (REXO1 like 1, pseudogene): PMID 20981855, 20174868, 19778526, 24184841, 23333517
- SLC25A20 (solute carrier family 25 member 20): PMID 21634167, 23016711, 20797761, 24368131, 22883408, 24605816
- SLC52A2 (solute carrier family 52 member 2): PMID 21996064, 23252947, 21316268, 19958760, 22503787, 22503787
- SLC6A3 (solute carrier family 6 member 3): PMID 24036166, 23086022, 23086022, 24211652, 24211652
- SLC7A1 (solute carrier family 7 member 1): PMID 19757490, 22301166, 19778632, 20174868, 20174868, 21216531
- TNF (tumor necrosis factor): PMID 20739682, 21996031, 23565644, 24752500, 24752500, 24757498
- TNFAIP1 (TNF alpha induced protein 1): PMID 22940269, 23255689, 22176285, 22360846, 20066424
- TRAPPC9 (trafficking protein particle complex subunit 9): PMID 21963248, 23871927, 22078968, 19864128, 23500020, 22925856
- TXN (thioredoxin): PMID 20371433, 21188048, 23103312, 23744423, 24905528, 24156314
